Disease: factor V deficiency
Species: Xenopus laevis
Database: Alliance of Genome Resources disease annotations
Description: A deficiency of blood coagulation factor V (known as proaccelerin or accelerator globulin or labile factor) leading to a rare hemorrhagic tendency known as Owren's disease or parahemophilia. It varies greatly in severity. Factor V deficiency is an autosomal recessive trait. (Dorland, 27th ed)
Identifier: DOID:2216
Synonyms: Factor V Deficiencies; hereditary hypoproaccelerinaemia; labile deficiency; labile factor deficiencies; Labile Factor Deficiency; LOW FACTOR V
Parent terms: is a autosomal recessive disease; is a hemorrhagic disease; is a Inherited Blood Coagulation Disease; is a Coagulation Protein Disorders
Evidence codes: IEA electronic annotation

Associated genes (3):
- lman1.L (lectin, mannose binding 1 L homeolog): implicated via orthology, IEA based on LMAN1 (Hsa)
- lman1.S (lectin, mannose binding 1 S homeolog): implicated via orthology, IEA based on LMAN1 (Hsa)
- f5.L (coagulation factor V (proaccelerin, labile factor) L homeolog): implicated via orthology, IEA based on F5 (Hsa)
